Organism: Macaca mulatta
Source: Gene Ontology annotations
Aspect: biological process
Further genes annotated only to more specific terms: 1322
Evidence codes: IEA electronic annotation

Genes annotated directly (1):
- TTC5 (tetratricopeptide repeat domain 5): involved in, IEA

GO term: positive regulation of RNA metabolic process
Any process that activates or increases the frequency, rate or extent of the chemical reactions and pathways involving RNA.
Identifier: GO:0051254
Synonyms: positive regulation of RNA metabolism; up regulation of RNA metabolic process; up-regulation of RNA metabolic process; upregulation of RNA metabolic process
Parent terms: is a positive regulation of macromolecule metabolic process; is a regulation of RNA metabolic process
Regulates: positively regulates RNA metabolic process
Child terms with annotated genes: positive regulation of mitochondrial RNA catabolic process (3); RNA destabilization (68); positive regulation of RNA biosynthetic process (1232); positive regulation of mRNA metabolic process (87); positive regulation of rRNA processing (10); positive regulation of miRNA metabolic process (54)
